Organism: Gallus gallus
Source: miRDB v6.0
Method: targets predicted by MirTarget, scored from 50 to 100; a score above 80 is most likely real

Predicted targets, score 80 to 90 (38):
- ADAM10 (ADAM metallopeptidase domain 10)
- ADD2 (adducin 2)
- ADGRF4 (adhesion G protein-coupled receptor F4)
- AMPD3 (adenosine monophosphate deaminase 3)
- ART1G (ADP-ribosyltransferase 1G)
- ASB7 (ankyrin repeat and SOCS box containing 7)
- BPTF (bromodomain PHD finger transcription factor)
- CACNA1B (calcium voltage-gated channel subunit alpha1 B)
- CDC42BPA (CDC42 binding protein kinase alpha)
- CEP170B (centrosomal protein 170B)
- DHODH (dihydroorotate dehydrogenase (quinone))
- EIF5B (eukaryotic translation initiation factor 5B)
- FSHB (follicle stimulating hormone beta subunit)
- GOLM1 (golgi membrane protein 1)
- HOXD3 (homeobox D3)
- IFT22 (intraflagellar transport 22)
- LETM1 (leucine zipper and EF-hand containing transmembrane protein 1)
- MAGI2 (membrane associated guanylate kinase, WW and PDZ domain containing 2)
- MANSC4 (MANSC domain containing 4)
- MOB3C (MOB kinase activator 3C)
- NPW (neuropeptide W)
- PHAF1 (phagosome assembly factor 1)
- PHOSPHO1 (phosphoethanolamine/phosphocholine phosphatase)
- PLA2G6 (phospholipase A2 group VI)
- PLOD2 (procollagen-lysine,2-oxoglutarate 5-dioxygenase 2)
- RAB43 (RAB43, member RAS oncogene family)
- RHPN1 (rhophilin Rho GTPase binding protein 1)
- RNF41 (ring finger protein 41)
- RSPH14 (radial spoke head 14 homolog)
- SDF4 (stromal cell derived factor 4)
- SETD2 (SET domain containing 2)
- STOX2 (storkhead box 2)
- SUB1 (SUB1 regulator of transcription)
- TBC1D2B (TBC1 domain family member 2B)
- TSHZ2 (teashirt zinc finger homeobox 2)
- UBE3C (ubiquitin protein ligase E3C)
- VPREB3 (pre-B lymphocyte 3)
- ZFAND5 (zinc finger AN1-type containing 5)

Predicted targets, score 90 to 100 (13):
- ANGEL1 (angel homolog 1)
- IGLL1 (immunoglobulin lambda-like polypeptide 1)
- LOC101748867 (zonadhesin-like)
- PGM2L1 (phosphoglucomutase 2 like 1)
- POMGNT1 (protein O-linked mannose N-acetylglucosaminyltransferase 1 (beta 1,2-))
- RAB21 (RAB21, member RAS oncogene family)
- RGS7BP (regulator of G-protein signaling 7 binding protein)
- SARM1 (sterile alpha and TIR motif containing 1)
- SARNP (SAP domain containing ribonucleoprotein)
- SH3YL1 (SH3 and SYLF domain containing 1)
- TMEM204 (transmembrane protein 204)
- USP7 (ubiquitin specific peptidase 7)
- WBSCR17 (Williams-Beuren syndrome chromosome region 17)

Transcript models since retired from RefSeq, score 80 or more (34):
XM_015298140, XM_015283512, XM_015298144, XM_015287395, XM_015283514, XM_015293944, XM_015298143, XM_004944962, XM_015291525, XM_015283510, XM_015298150, XM_015298146, XM_015293053, XM_015289589, XM_015289586, XM_003643977, XM_015289592, XM_015283520, XM_429413, XM_004949222, XM_015283509, XM_015298145, XM_015276555, XM_015293054, XM_015293052,
XM_015280922, XM_015283511, XM_015276556, XM_015283508, XM_015276553, XM_015289230, XM_015283515, XM_015287699, XM_004941065

microRNA: gga-miR-1785
